focal adhesion
Drosophila melanogaster, FlyBase phenotype annotations (phenotypic class, or the anatomical structure affected)

Genes whose perturbation gives this phenotype (1):
- wash (washout): wash<Δ185> (pupal stage) PMID:27884932
